Compound: Tyrphostin B42
Species: Homo sapiens
Database: DSigDB
Evidence: ChEMBL activity

Targets (11):
- BAZ2B (bromodomain adjacent to zinc finger domain 2B): Potency 12589.3 nM
- CBX1 (chromobox 1): Potency 10000.0 nM
- CYP1A2 (cytochrome P450 family 1 subfamily A member 2): AC50 7943.28 nM
- CYP3A4 (cytochrome P450 family 3 subfamily A member 4): AC50 15848.9 nM; Potency 15848.9 nM
- EHMT2 (euchromatic histone lysine methyltransferase 2): Potency 5623.4 nM; Potency 5011.9 nM; Potency 4744.4 nM
- GMNN (geminin DNA replication inhibitor): Potency 8912.5 nM
- HIF1A (hypoxia inducible factor 1 subunit alpha): Potency 10000.0 nM
- HSD17B10 (hydroxysteroid 17-beta dehydrogenase 10): Potency 15848.9 nM
- JAK2 (Janus kinase 2)
- KDM4E (lysine demethylase 4E): Potency 15848.9 nM; Potency 19952.6 nM
- RECQL (RecQ like helicase): Potency 31622.8 nM
